Organism: Homo sapiens
Source: miEAA, miRTarBase mature

microRNAs (9):
hsa-miR-6720-5p, hsa-miR-4638-3p, hsa-miR-3690, hsa-miR-7703, hsa-miR-6512-3p, hsa-miR-3116, hsa-miR-6849-3p, hsa-miR-508-5p, hsa-miR-4793-3p

microRNA set: TRNP1
